Set: osteoporosis
Species: Homo sapiens
Database: Harmonizome dataset DISEASES Experimental Gene-Disease Association Evidence Scores
Description: Reduction of bone mass without alteration in the composition of bone, leading to fractures. Primary osteoporosis can be of two major types: postmenopausal osteoporosis (OSTEOPOROSIS, POSTMENOPAUSAL) and age-related or senile osteoporosis. (Experimental Factor Ontology, EFO_0003882)
Set type: disease
Association: gene-disease associations by integrating evidence from experimental studies
Measurement: genetic association by data aggregation from genome-wide association and other genetic association studies

Genes (127):
- GALNT3 (polypeptide N-acetylgalactosaminyltransferase 3)
- MEPE (matrix extracellular phosphoglycoprotein)
- FAM3C (FAM3 metabolism regulating signaling molecule C)
- LRP5 (LDL receptor related protein 5)
- CTNNB1 (catenin beta 1)
- HROB (homologous recombination factor with OB-fold)
- FUBP3 (far upstream element binding protein 3)
- JAG1 (jagged canonical Notch ligand 1)
- KCNMA1 (potassium calcium-activated channel subfamily M alpha 1)
- SMG6 (SMG6 nonsense mediated mRNA decay factor)
- CIMIP6 (ciliary microtubule inner protein 6)
- AKAP11 (A-kinase anchoring protein 11)
- CLCN7 (Cl-/H+ antiporter 7)
- WNT4 (Wnt family member 4)
- AXIN1 (axin 1)
- MPP7 (MAGUK p55 scaffold protein 7)
- MARK3 (microtubule affinity regulating kinase 3)
- HOXC4 (homeobox C4)
- HOXC6 (homeobox C6)
- WNT16 (Wnt family member 16)
- DHH (desert hedgehog signaling molecule)
- RPS6KA5 (ribosomal protein S6 kinase A5)
- IDUA (alpha-L-iduronidase)
- COLEC10 (collectin subfamily member 10)
- DNM3 (dynamin 3)
- TNFSF11 (TNF superfamily member 11)
- MEF2C (myocyte enhancer factor 2C)
- WLS (Wnt ligand secretion mediator)
- NME8 (NME/NM23 family member 8)
- GPR141 (G protein-coupled receptor 141)
- KLHL42 (kelch like family member 42)
- RPS12 (ribosomal protein S12)
- LEKR1 (leucine, glutamate and lysine rich 1)
- SEM1 (SEM1 26S proteasome subunit)
- DCDC1 (doublecortin domain containing 1)
- SOX9 (SRY-box transcription factor 9)
- MAPT (microtubule associated protein tau)
- SUPT3H (SPT3 homolog, SAGA and STAGA complex component)
- GPATCH1 (G-patch domain containing 1)
- TNFRSF11B (TNF receptor superfamily member 11b)
- CPED1 (cadherin like and PC-esterase domain containing 1)
- INSIG2 (insulin induced gene 2)
- PDXDC1 (pyridoxal dependent decarboxylase domain containing 1)
- TRHR (thyrotropin releasing hormone receptor)
- USF3 (upstream transcription factor family member 3)
- CPN1 (carboxypeptidase N subunit 1)
- CCDC170 (coiled-coil domain containing 170)
- PKDCC (protein kinase domain containing, cytoplasmic)
- TMEM263 (transmembrane protein 263)
- SFRP4 (secreted frizzled related protein 4)
- FMN2 (formin 2)
- ALDH7A1 (aldehyde dehydrogenase 7 family member A1)
- ANAPC1 (anaphase promoting complex subunit 1)
- ARHGAP1 (Rho GTPase activating protein 1)
- ABCF2 (ATP binding cassette subfamily F member 2)
- CRHR1 (corticotropin releasing hormone receptor 1)
- SPTBN1 (spectrin beta, non-erythrocytic 1)
- ESR1 (estrogen receptor 1)
- GLYAT (glycine-N-acyltransferase)
- C2orf69 (chromosome 2 open reading frame 69)
- HDAC5 (histone deacetylase 5)
- SOST (sclerostin)
- ADAMTS18 (ADAM metallopeptidase with thrombospondin type 1 motif 18)
- RSPO3 (R-spondin 3)
- MECOM (MDS1 and EVI1 complex locus)
- RAP1A (RAP1A, member of RAS oncogene family)
- LIN7C (lin-7 cell polarity scaffold C)
- MIMS1 (mitochondrial inner membrane structural 1)
- TBC1D8 (TBC1 domain family member 8)
- SP7 (Sp7 transcription factor)
- NRG1 (neuregulin 1)
- ADGRV1 (adhesion G protein-coupled receptor V1)
- XKR9 (XK related 9)
- NR5A2 (nuclear receptor subfamily 5 group A member 2)
- PLCL1 (phospholipase C like 1 (inactive))
- FAR1 (fatty acyl-CoA reductase 1)
- OSBPL1A (oxysterol binding protein like 1A)
- SOX6 (SRY-box transcription factor 6)
- ERC2 (ELKS/RAB6-interacting/CAST family member 2)
- DLG2 (discs large MAGUK scaffold protein 2)
- CKAP5 (cytoskeleton associated protein 5)
- IBSP (integrin binding sialoprotein)
- TOP2B (DNA topoisomerase II beta)
- DOK6 (docking protein 6)
- CTNNBL1 (catenin beta like 1)
- LMX1A (LIM homeobox transcription factor 1 alpha)
- NGLY1 (N-glycanase 1)
- TNFRSF11A (TNF receptor superfamily member 11a)
- KCNC2 (potassium voltage-gated channel subfamily C member 2)
- TGFBR3 (transforming growth factor beta receptor 3)
- IL1RAP (interleukin 1 receptor accessory protein)
- FRMD4B (FERM domain containing 4B)
- TMEM182 (transmembrane protein 182)
- CDH2 (cadherin 2)
- IL21R (interleukin 21 receptor)
- BMS1 (BMS1 ribosome biogenesis factor)
- PARP4 (poly(ADP-ribose) polymerase family member 4)
- UMOD (uromodulin)
- NPY (neuropeptide Y)
- ZNF518B (zinc finger protein 518B)
- PLCB1 (phospholipase C beta 1)
- CNTNAP2 (contactin associated protein 2)
- RBMS3 (RNA binding motif single stranded interacting protein 3)
- POSTN (periostin)
- CTNNA2 (catenin alpha 2)
- CASKIN2 (CASK interacting protein 2)
- VAMP1 (vesicle associated membrane protein 1)
- PHACTR1 (phosphatase and actin regulator 1)
- CADM1 (cell adhesion molecule 1)
- HK2 (hexokinase 2)
- PDK1 (pyruvate dehydrogenase kinase 1)
- FGF14 (fibroblast growth factor 14)
- SLC9A2 (solute carrier family 9 member A2)
- KCNH8 (potassium voltage-gated channel subfamily H member 8)
- SCG2 (secretogranin II)
- IL12B (interleukin 12B)
- UBR3 (ubiquitin protein ligase E3 component n-recognin 3)
- PLD5 (phospholipase D family member 5)
- LINC03041 (long independently transcribed non-coding RNA 3041)
- HSPA13 (heat shock protein family A (Hsp70) member 13)
- TCOF1 (treacle ribosome biogenesis factor 1)
- KIAA1217 (KIAA1217)
- SAXO1 (stabilizer of axonemal microtubules 1)
- ETV5 (ETS variant transcription factor 5)
- TBX20 (T-box transcription factor 20)
- FREM1 (FRAS1 related extracellular matrix 1)
- PABPC4L (poly(A) binding protein cytoplasmic 4 like)
